Compounds and their targets, Probes & Drugs
Organism: Homo sapiens

TORCETRAPIB: CETP (inhibitor, antagonist; biochemical pActivity 7.72; drug target)
DALCETRAPIB: CETP (inhibitor; biochemical pActivity 5.39; drug target)
DRL-17822: CETP (inhibitor; biochemical pActivity 6.0)
EVACETRAPIB: CETP (inhibitor; biochemical pActivity 7.27; drug target)
MK-8262: CETP (inhibitor; biochemical pActivity 7.28)
BI-5756: CETP (inhibitor; biochemical pActivity 7.28)
EVACETRAPIB: CETP (inhibitor; biochemical pActivity 7.59)
Obicetrapib: CETP (inhibitor; drug target)
Rocacetrapib: CETP (inhibitor; drug target)
COMPSTATIN: CFB (biochemical pActivity 5.2); C3 (biochemical pActivity 4.92)
IPTACOPAN: CFB (biochemical pActivity 8.0); UMOD (biochemical pActivity 7.42)
PMID19743866C51: CFB (inhibitor; biochemical pActivity 6.6)
ciprocopan: CFB (inhibitor; biochemical pActivity 7.71)
FD-IN-1: CFD (biochemical pActivity 7.25); F11 (biochemical pActivity 5.11); TPSB2 (biochemical pActivity 5.19)
PD128762: CFD (biochemical pActivity 7.72)
Factor D inhibitor 6: CFD (biochemical pActivity 7.76)
PD129604: CFD (biochemical pActivity 7.85)
PD129606: CFD (biochemical pActivity 8.52)
VEMIRCOPAN: CFD (inhibitor)
Complement factor D-IN-1: CFD (inhibitor; biochemical pActivity 8.22); CYP3A4 (biochemical pActivity 4.77)
example 373 [WO2012093101]: CFD (inhibitor; biochemical pActivity 9.0)
Danicopan: CFD (inhibitor; biochemical pActivity 9.0; cellular pActivity 8.4; drug target)
Isatoic anhydride: CFD (inhibitor; covalent; biochemical pActivity 5.54); F2 (biochemical pActivity 4.2)
GLPG2737: CFTR (activator; biochemical pActivity 6.66)
CFTR activator 1: CFTR (activator; biochemical pActivity 7.64; cellular pActivity 7.06)
BAMOCAFTOR: CFTR (binding agent, positive modulator; biochemical pActivity 7.52; cellular pActivity 7.52; drug target)
GlyH-101: CFTR (biochemical pActivity 5.3)
CoPo 22: CFTR (biochemical pActivity 5.52; cellular pActivity 5.26)
CFTR Inhibitor-172: CFTR (biochemical pActivity 6.52; cellular pActivity 6.42); NLRP3 (biochemical pActivity 5.19)
RISELCAFTOR: CFTR (biochemical pActivity 8.0)
GlyH-101: CFTR (blocker; biochemical pActivity 5.37)
CFTR corrector 15: CFTR (cellular pActivity 5.17)
PD233989: CFTR (cellular pActivity 5.35)
PD229501: CFTR (cellular pActivity 5.52)
PD233129: CFTR (cellular pActivity 5.52)
VRT-325: CFTR (cellular pActivity 5.57)
RNF5 inhibitor inh-02: CFTR (cellular pActivity 5.58)
PD226683: CFTR (cellular pActivity 5.6)
PD231195: CFTR (cellular pActivity 5.6)
WAY-301590: CFTR (cellular pActivity 5.7)
